neurotransmitter secretion (GO:0007269)
Mus musculus, miEAA, GO Annotations indirect mature

microRNAs (80):
mmu-let-7b-5p, mmu-miR-103-3p, mmu-miR-1187, mmu-miR-1192, mmu-miR-1195, mmu-miR-1198-5p, mmu-miR-1199-5p, mmu-miR-128-3p, mmu-miR-129-5p, mmu-miR-1298-5p, mmu-miR-136-5p, mmu-miR-137-3p, mmu-miR-148a-3p, mmu-miR-148b-3p, mmu-miR-149-5p, mmu-miR-152-3p, mmu-miR-15a-5p, mmu-miR-17-5p, mmu-miR-1930-5p, mmu-miR-1933-3p, mmu-miR-1960, mmu-miR-19a-3p, mmu-miR-19b-3p, mmu-miR-205-5p, mmu-miR-21a-3p,
mmu-miR-223-3p, mmu-miR-24-3p, mmu-miR-26a-5p, mmu-miR-297a-5p, mmu-miR-297b-5p, mmu-miR-297c-5p, mmu-miR-301b-3p, mmu-miR-3066-5p, mmu-miR-3089-5p, mmu-miR-3097-3p, mmu-miR-31-5p, mmu-miR-324-3p, mmu-miR-329-3p, mmu-miR-340-5p, mmu-miR-343, mmu-miR-344f-5p, mmu-miR-34a-5p, mmu-miR-34b-5p, mmu-miR-362-3p, mmu-miR-362-5p, mmu-miR-425-5p, mmu-miR-434-3p, mmu-miR-448-3p, mmu-miR-453, mmu-miR-466a-5p,
mmu-miR-466b-3p, mmu-miR-466c-3p, mmu-miR-466d-5p, mmu-miR-466e-5p, mmu-miR-466i-5p, mmu-miR-466k, mmu-miR-466l-5p, mmu-miR-466p-3p, mmu-miR-466p-5p, mmu-miR-495-3p, mmu-miR-5098, mmu-miR-5101, mmu-miR-511-3p, mmu-miR-541-5p, mmu-miR-592-5p, mmu-miR-669h-3p, mmu-miR-669i, mmu-miR-669j, mmu-miR-669k-3p, mmu-miR-669n, mmu-miR-675-3p, mmu-miR-692, mmu-miR-712-5p, mmu-miR-717, mmu-miR-758-3p,
mmu-miR-7a-1-3p, mmu-miR-7a-2-3p, mmu-miR-7a-5p, mmu-miR-7b-5p, mmu-miR-9-5p
